# PMC8854775-DataSheet1.xlsx-Table S7-Table S7 Down Syndrome Risk Genes

Organism: Homo sapiens
Source: Enrichr library Rummagene signatures
Set type: gene sets mined from supplementary tables of open-access papers
Resource: https://rummagene.com/

Labelled down (26):
- ERG (ETS transcription factor ERG)
- OLIG1 (oligodendrocyte transcription factor 1)
- SYNJ1 (synaptojanin 1)
- DYRK1A (dual specificity tyrosine phosphorylation regulated kinase 1A)
- OLIG2 (oligodendrocyte transcription factor 2)
- PFKL (phosphofructokinase, liver type)
- GART (phosphoribosylglycinamide formyltransferase, phosphoribosylglycinamide synthetase, phosphoribosylaminoimidazole synthetase)
- SLC19A1 (solute carrier family 19 member 1)
- RCAN1 (regulator of calcineurin 1)
- RUNX1 (RUNX family transcription factor 1)
- PCP4 (Purkinje cell protein 4)
- HMGN1 (high mobility group nucleosome binding domain 1)
- ADAMTS1 (ADAM metallopeptidase with thrombospondin type 1 motif 1)
- ETS2 (ETS proto-oncogene 2, transcription factor)
- ITSN1 (intersectin 1)
- MRPS6 (mitochondrial ribosomal protein S6)
- CBR1 (carbonyl reductase 1)
- GRIK1 (glutamate ionotropic receptor kainate type subunit 1)
- DSCAM (DS cell adhesion molecule)
- APP (amyloid beta precursor protein)
- SOD1 (superoxide dismutase 1)
- PTTG1IP (PTTG1 interacting protein)
- SIM2 (SIM bHLH transcription factor 2)
- JAM2 (junctional adhesion molecule 2)
- COL6A1 (collagen type VI alpha 1 chain)
- S100B (S100 calcium binding protein B)

Study: PMC8854775
